Organism: Homo sapiens
Source: DIANA-TarBase v9 (part 3 of 3)

Targets supported by HITS-CLIP, PAR-CLIP, continued:
TSC22D2, TSC22D3, TSKU, TSN, TSPAN14, TSPAN3, TSPYL1, TSPYL2, TSR1, TTC1, TTC17, TTC3, TTC8, TTC9, TTPAL, TTYH3, TUBB, TUBG2, TUBGCP2, TUFM, TUFT1, TULP4, TUT4, TVP23B, TWF2,
TWSG1, TXLNA, TXNDC5, TXNL4B, TYK2, TYMP, U2SURP, UAP1L1, UBA1, UBA2, UBA6, UBAP1, UBASH3B, UBE2A, UBE2G1, UBE2G2, UBE2I, UBE2J1, UBE2K, UBE2L3, UBE2N, UBE2O, UBE2Q1, UBE2QL1, UBE2R2,
UBE2Z, UBE3A, UBE3B, UBE3C, UBE4A, UBE4B, UBFD1, UBL3, UBN2, UBP1, UBQLN1, UBQLN2, UBR1, UBR3, UBR4, UBR5, UBTD1, UBTD2, UBXN7, UFL1, UGCG, UGGT1, UGT8, UHMK1, UNC119B,
UPF1, UPF2, UQCR11, UQCRB, UQCRC1, URGCP, UROD, USF1, USF3, USO1, USP11, USP14, USP15, USP16, USP19, USP22, USP24, USP28, USP31, USP33, USP34, USP36, USP38, USP42, USP47,
USP49, USP6NL, USPL1, UTP15, UTP20, UTP25, UTP3, UTP6, UTY, UVSSA, VAMP3, VAPB, VARS1, VAT1, VAV3, VCAM1, VCAN, VCP, VCPIP1, VDAC1, VEGFA, VEGFB, VEZF1, VEZT, VGF,
VIM, VIRMA, VKORC1, VMA12, VMA21, VPS13C, VPS13D, VPS18, VPS28, VPS35, VPS39, VPS45, VPS54, VRK3, VTI1B, VWA8, WAC, WAPL, WARS1, WASF2, WASF3, WASHC5, WASL, WBP11, WDFY2,
WDR13, WDR24, WDR26, WDR3, WDR35, WDR36, WDR45B, WDR54, WDR5B, WDR6, WDR7, WDR75, WDR83OS, WDSUB1, WEE1, WFS1, WIPI2, WIZ, WLS, WNK1, WNK2, WRNIP1, WWC3, WWP1, WWTR1,
XIAP, XKR8, XPC, XPO1, XPO6, XPO7, XPOT, XPR1, XRCC5, XRCC6, XRN2, YAF2, YAP1, YBX1, YES1, YIPF1, YIPF2, YIPF3, YIPF4, YKT6, YME1L1, YOD1, YPEL2, YRDC, YTHDC1,
YTHDC2, YTHDF1, YTHDF2, YWHAB, YWHAE, YWHAH, YWHAQ, YWHAZ, ZBED1, ZBED3, ZBED6, ZBTB10, ZBTB21, ZBTB34, ZBTB37, ZBTB39, ZBTB43, ZBTB44, ZBTB5, ZC3H12C, ZC3H15, ZCCHC14, ZCCHC8, ZDHHC16, ZDHHC17,
ZDHHC18, ZDHHC20, ZDHHC23, ZDHHC7, ZFC3H1, ZFHX3, ZFP36L2, ZFP91, ZFR, ZFX, ZFY, ZFYVE16, ZKSCAN1, ZMIZ1, ZMPSTE24, ZMYM2, ZMYM3, ZMYND8, ZNF106, ZNF121, ZNF134, ZNF142, ZNF207, ZNF24, ZNF275,
ZNF281, ZNF282, ZNF292, ZNF326, ZNF365, ZNF367, ZNF408, ZNF410, ZNF428, ZNF436, ZNF451, ZNF462, ZNF496, ZNF507, ZNF518B, ZNF521, ZNF592, ZNF605, ZNF609, ZNF618, ZNF622, ZNF623, ZNF629, ZNF644, ZNF652,
ZNF655, ZNF680, ZNF724, ZNF740, ZNF766, ZNF771, ZNF778, ZNF800, ZNF827, ZNFX1, ZNRF2, ZNRF3, ZSWIM1, ZSWIM6, ZW10, ZXDA, ZYX, ZZEF1

Targets supported by HITS-CLIP, PAR-CLIP, RNA-Seq (19):
ACTR2, ATF7, CYP1B1, DCP2, EXOSC6, FGF2, GNPNAT1, LBR, LHFPL2, MBNL1, MCFD2, MRPL10, PHTF2, PPP6C, RPL7L1, STT3B, TMEM250, ZBTB20, ZDHHC9

Targets supported by HITS-CLIP, PAR-CLIP, qCLASH (31):
ANKRD28, CCND1, CCT3, DEGS1, ECH1, EHMT1, ENSG00000254692, EXT1, FAM120A, FBXO3, FLNA, GNS, INTS4, KAT7, NFE2L1, NOL4L, NUCKS1, PDCD6IP, PGAM5, POLR1C, PPIL1, PRKAA1, PTBP1, PURA, RAB2A,
RPL8, SDC2, SEC24C, SLC39A6, TES, TUBB4B

Targets supported by HITS-CLIP, RNA-Seq (6):
RAI14, WASHC4, NEK7, ABCF2-H2BK1, GOLT1B, MAP7

Targets supported by HITS-CLIP, qCLASH (9):
AP5Z1, ATP5PO, BDNF, CLIC4, INTS5, MOSPD2, MT-CO1, SMC5, TTC39B

Targets supported by Luciferase Reporter Assay, qPCR (1):
CHRM1

Targets supported by Microarrays (329):
WDR62, ZWINT, RPA2, CDC25C, HPGD, CEP85, DHRS11, H2BC17, BRCA1, PEMT, VWDE, LUZP2, LRRC4C, FBXO43, FN3KRP, RPL39L, KCNJ5-AS1, H2BC26, BTBD6, CDKN2C, TACC3, DARS2, KLF8, CDH7, TRNAU1AP,
NDST4, RNFT2, AMTN, ADGRG2, NIPAL2, OR52E2, MXD3, PGCKA1, MCUB, EPHA6, BMPR1B, ZFPM2, CRABP2, FIBIN, GCHFR, PRTFDC1, SPC25, EPHA4, MAP7D2, TRAIP, PARP2, ROGDI, H4C13, KIF2C, TRIM68,
PAXX, RHNO1, CEP72, LSM4, EZHIP, STPG1, ESCO2, AUNIP, SPART-AS1, GABBR1, DSN1, CDCA3, H2AC6, PIMREG, SLC2A4RG, SAAL1, BAIAP2L1, CENPL, NQO2, ZMAT2, CCDC3, TTK, ZNF782, NFKBID, XRCC2,
MEPCE, RASSF4, IMMP1L, EBP, CHFR, C9orf40, AOAH, NDC80, H2BC5, CENPU, ANAPC15, IDNK, CYP4F12, ATP6V0E2, CCDC34, CYP4F11, CYP4X1, ZNF215, PRR16, PITX2, H2AC17, H3C8, ZNF730, ME1, MARCHF3,
BLM, LRIG1, LRRC51, LGR5, LRRTM4, NUDT17, FANCL, LRRC40, ARHGEF37, B3GALT2, FEN1, ZDHHC15, OBSCN-AS1, ASCL1, HPRT1, LRR1, MBOAT1, TMEFF2, ZNF93, CYP4F3, FANCE, SMPD4, APOLD1, CDCA8, MDGA2,
DLEU1, ZNF492, MCM10, SVIP, MND1, H4C15, ZDHHC4, TROAP, CCKAR, KNSTRN, CDH10, NAGPA, TMEM237, UBE2T, HDDC3, SETD4, NFYC, CYB5R5, TTPA, DMAC2L, OR51E2, USF2, ODAD2, CTSV, ZFAND2B,
ARF5, DCLRE1B, PCDH15, CKS1B, FGB, BBOX1, DLX2, REXO5, PLIN4, IQCN, SULT1E1, WDR17, DHX35, DTYMK, CHAF1A, HOXC5, CAPN6, PLK4, HFE, OSR1, FEZF1, ADH1C, DDIAS, HAUS8, PDAP1,
TJAP1, RIT2, ACBD7, NR2C2AP, SMYD2, RPL27, TLE2, SPDL1, ZDHHC12, SCCPDH, CCDC77, MFSD6, FIRRM, LIPH, SRD5A3, AKR1C2, SEPTIN8, KLHL41, SLC25A10, CEP128, TNFAIP6, FIGNL1, CCDC15, PRIM1, SPIDR,
GRID2, NTNG1, PER3, GEN1, OR4C6, TMEM37, TMEM175, POLE2, CHAF1B, CAMKK1, PRKAR2B, ZBTB26, OSGEP, SLC25A19, H1-5, RALYL, GINS2, WDR76, DDB2, PKN3, GLE1, JADE3, H2BC10, RIMKLB, PCLAF,
KNTC1, TLR1, HROB, H3C7, XYLB, SCN9A, PDZD4, LRRCC1, OGG1, H2BC11, ACAD9, CENPH, KIF15, LRRC46, RAD51B, SAYSD1, ATP10B, CSTA, ERAL1, PRIMPOL, PKMYT1, CCNA1, CHLSN, ALDH1A1, ZIK1,
RBBP8, TMPRSS3, CEP78, STOML1, PPP1R1C, GPER1, BUB1B, APOBEC3B, STEAP4, ZNF33B, CENPE, NPAS3, SPC24, ZNF473, CENPM, H4C1, FGF12, RAD18, HSD17B13, SKA3, RAD54L, AP4S1, MED16, ZNF486, NRG4,
COQ2, AKT2, PIK3R2, TMEM40, ACSM3, FAM110A, AGMO, PTTG1, FGG, H2BC7, FLRT3, GOLPH3L, NAGA, EPGN, IFT122, FANCG, ADD2, FBXO17, SNAPIN, C1QTNF2, ZSCAN16, SASS6, DHFR, SULT1B1, STATH,
YPEL1, NCAPH, TSEN15, TRIM22, GABRG1, SKA1, DTL, ZNF594, THEM6, GINS3, SCARA3, TLCD1, FBXL7, PCDH10, MTMR11, H4C14, NCAPH2, RNF157, IGFLR1, BCKDK, ADAM21, TMEM106C, KIF24, EXO1, ZNF430,
KHDRBS3, TMX4, OPHN1, RNASEH2C

Targets supported by Microarrays, PAR-CLIP (173):
HDGF, PCDH9, INPP4B, IPO4, MCM4, CDK1, DYNC2I2, SLC25A22, HAUS5, BUB1, MCM8, UCP2, MLLT1, CHMP6, NEIL3, SPIN4, RAD51AP1, EXOSC8, CLSPN, POLA2, LMNB2, POP5, GABRB1, H2AC20, DIAPH3,
NELFB, RAC2, ARMC1, CDK10, NUSAP1, PIP5K1A, VAC14, LRATD1, TMEM109, ZDHHC24, NEK2, AIP, FKBP5, SLC48A1, TXN2, TBC1D24, CASP2, UXS1, ATAD5, HHIP, TRIM14, SGO1, COMMD4, PRIM2, MAD2L1,
TMEM8B, C21orf58, KCTD2, ORC1, NINJ1, GREB1L, TUBA1C, KIF20A, ZNF506, MMS22L, KCNJ2, NRM, CHML, SMG5, GIT1, XRCC3, ATG2A, SUV39H1, KANSL3, PGBD1, ATOSB, HASPIN, H2BC21, H2BC9, CDC42EP4,
PXMP4, GPAM, JUND, DDHD2, ELF3, CDCA2, CDK2, VRK1, CDK4, NUF2, RRAGD, GLIS2, JPT2, FOXRED2, ZSCAN31, EXOG, RAB15, FANCC, TSPAN17, DONSON, C15orf40, UNG, CMBL, DPP9, SPAG5,
FOXM1, ARHGAP11A, PARP16, ZNF300, PLK1, DCXR, MGAT4C, RMI2, GINS1, ENSA, H2AC21, SMTN, KIF22, WDR5, DEPDC1B, LRCH4, CARHSP1, TDRD7, GPC1, SGO2, IQGAP3, DNASE1, REEP4, SLC12A6, BCL2L12,
CPM, SLC68A1, DPYSL5, CDH18, CDCA5, NUDCD2, PHF5A, CA8, MON1B, RFC4, ZNF726, ARV1, BIRC5, MCM2, ATAD2, POLD3, ZNF512, MPP2, CCNB2, XRRA1, MICB, MCM5, MTFR2, CAVIN1, TMUB1,
VPS51, ZNF530, RPRD1B, DNMT1, STARD8, CBLN2, MVB12B, IKZF2, H2AC15, RAP1GAP, EXPH5, PHACTR2, ARHGEF39, DCLK2, TPX2, CENPQ, PTMS, ST3GAL2, TMEM218, NAA40, PIGV, ZNF85, MTBP

Targets supported by Microarrays, PAR-CLIP, RNA-Seq (5):
- CTDSP1 (CTD small phosphatase 1)
- CYB561A3 (cytochrome b561 family member A3)
- DHCR7 (7-dehydrocholesterol reductase)
- EPDR1 (ependymin related 1)
- PGAP6 (post-GPI attachment to proteins 6)

Targets supported by Microarrays, PAR-CLIP, qCLASH (1):
PPIL2

Targets supported by Microarrays, RNA-Seq (2):
SLC9A8, UBE2S

Targets supported by Microarrays, qCLASH (2):
HECTD3, MORC4

Targets supported by PAR-CLIP (1952):
AAGAB, AAK1, ABCF3, ABHD12, ABHD14B, ABHD16B, ABHD17C, ACACB, ACADS, ACD, ACE, ACIN1, ACO2, ACOT11, ACOT13, ACOT2, ACP7, ACSF3, ACSL3, ACTMAP, ACVR1, ADA, ADAM15, ADAM19, ADAM8,
ADAMTS17, ADAMTS6, ADAP2, ADAT3, ADGRG6, ADIRF, ADO, ADPRHL1, ADRA1B, ADRB2, ADSL, AEBP2, AFG2B, AFM, AGPAT3, AHCY, AHDC1, AHR, AHRR, AHSA1, AIF1L, AIMP1, AIMP2, AK2, AKAP8,
AKIRIN2, AKR7A2, ALDH1A3, ALDH9A1, ALDOC, ALG10, ALG13, ALPK3, ALS2, ALYREF, AMD1, AMDHD2, AMER1, AMIGO1, ANAPC13, ANAPC5, ANKEF1, ANKLE1, ANKRD10, ANKRD13B, ANKRD13D, ANKRD33B, ANKRD9, ANKS6, ANO1,
ANO2, ANO6, ANP32A, ANXA2, AOC3, AP1B1, AP1S1, AP1S3, AP2M1, AP3S2, APBA2, APH1B, APLN, APOBEC3F, APOE, APOL6, APOOL, AR, ARAP3, ARB2A, ARC, AREG, AREL1, ARFGEF1, ARHGAP31,
ARHGAP39, ARHGAP45, ARHGEF16, ARHGEF19, ARHGEF6, ARID1B, ARID3A, ARL1, ARL3, ARL6IP1, ARMC3, ARMC9, ARMCX5-GPRASP2, ARPC4, ARRB1, ARRDC1, ARSA, ASB4, ASCC2, ASTE1, ASXL2, ATAD3B, ATF1, ATF6, ATG5,
ATP13A1, ATP2B4, ATP5F1C, ATP5F1D, ATP6V0B, ATP6V1D, ATP6V1E2, ATP6V1F, ATP8B2, ATXN7-1, AUP1, B3GALT6, B3GAT3, B3GNT3, B4GALNT3, B4GALT1, BACH1, BAHCC1, BAIAP2, BANF1, BBC3, BBS10, BBS7, BBS9, BCAS3,
BCCIP, BCL11A, BCL2L1, BCL2L13, BCL6B, BCL7A, BCL7B, BCORL1, BET1, BEX3, BICD2, BKGD, BLOC1S2, BLZF1, BMPR1A, BOLA3, BPNT1, BRD7, BRI3BP, BRINP2, BROX, BSPRY, BST2, BTBD2, BTLA,
BTN2A1, BTN2A2, BTN3A1, BTNL9, BYSL, BZW2, C11orf58, C12orf57, C12orf76, C13orf46, C14orf119, C14orf132, C16orf90, C19orf25, C19orf48P, C1GALT1, C1orf226, C1orf35, C1orf74, C1QTNF12, C1QTNF6, C1RL, C2CD3, C2orf42, C2orf81,
C5AR1, C5orf22, C6orf47, C8orf33, C8orf90, CA12, CA4, CAAP1, CABIN1, CACNA1I, CACNA2D2, CADM1, CALD1, CALHM5, CALM3, CAMK1, CAPNS1, CAPS, CAPZA2, CARD6, CASP7, CASP8, CASP8AP2, CASP9, CASR,
CAV2, CBARP, CBFA2T2, CBL, CBX2, CCAR1, CCDC134, CCDC14, CCDC149, CCDC32, CCDC59, CCDC63, CCDC82, CCDC85B, CCDC88C, CCL22, CCL3, CCN1, CCNI2, CCNK, CCNL2, CCR5, CCSAP, CD180, CD200R1,
CD209, CD274, CD276, CD3E, CD48, CD68, CD80, CD86, CDADC1, CDC34, CDC37, CDC42BPG, CDC42EP1, CDCP1, CDH24, CDKL5, CDKN1A, CDPF1, CDSN, CDYL, CEACAM1, CEBPB, CEP120, CEP20, CEP295,
CERS2, CFAP68, CFL1, CGGBP1, CGREF1, CHAMP1, CHCHD3, CHD1L, CHEK1, CHIC1, CHMP7, CHRM4, CHRNA6, CHRNA7, CHRNB1, CHST3, CHST7, CHTF8, CHTOP, CHURC1, CIAO2A, CIB1, CIB2, CIDEB, CIPC,
CISD3, CISH, CITED4, CKAP4, CKB, CLASRP, CLDN14, CLDN15, CLDN4, CLDND1, CLEC16A, CLIC1, CLIC5, CLMN, CLN6, CLN8, CLP1, CLTB, CMPK1, CMSS1, CMYA5, CNNM4, CNOT12, CNOT3, COA7,
COL27A1, COLEC10, COLEC12, COMMD10, COMMD7, COPZ1, COQ10A, COQ3, COQ4, COQ8B, COQ9, COTL1, COX14, COX15, COX17, COX18, COX4I1, CPLX1, CPNE8, CPO, CPOX, CPS1, CR2, CRACR2A, CRAMP1,
CRAT, CRCT1, CREB3L2, CRIP1, CRIP2, CRK, CROT, CRTAP, CRTC2, CRYBG3, CSNK1D, CSNK2A2, CSNK2A3, CSPP1, CSTF1, CSTPP1, CTNNA1, CTSC, CTSS, CUEDC1, CUTA, CUX1, CWF19L1, CXCL8, CXCR5,
CYB5R3, CYB5R4, CYC1, CYP2U1, CYREN, CYTH1, CYTH2, CYTH3, CYTH4, DACT1, DACT2, DAP3, DAPP1, DAZAP2, DBNDD1, DCAF7, DCAKD, DCK, DCLRE1A, DCPH1, DCTPP1, DCUN1D1, DCUN1D2, DCUN1D5, DDAH1,
DDAH2, DDO, DDRGK1, DDX20, DDX23, DDX27, DDX3X, DDX46, DDX47, DDX54, DEF6, DENND11, DENND3, DERA, DERL1, DEXI, DGKZ, DHDDS, DHH, DHRS12, DHRS13, DHX30, DHX34, DHX37, DIMT1,
DIPK1A, DIPK1B, DIPK2A, DIRC1, DKC1, DLAT, DNAAF3, DNAH10, DNAH11, DNAH5, DNAI4, DNAI7, DNAJB12, DNAJB2, DNAJB4, DNAJC14, DNAJC16, DNAJC9, DNAL4, DNASE2, DOCK6, DOCK8, DOK3, DPH3, DPH6,
DPM2, DPT, DSC2, DSC3, DTX3L, DUOXA2, DUSP12, DUSP2, DUSP28, DUSP7, DUT, DVL2, DYNC2LI1, DYRK1B, E2F4, E2F6, ECHDC3, EDARADD, EEF2K, EEF2KMT, EEIG2, EGFR, EGLN2, EHHADH, EIF2AK1,
EIF2B5, EIF3I, EIF4H, ELF4, EMB, EMC10, EMC6, EMC8, EML6, EMP2, ENHO, ENO1, ENO3, ENSG00000198211, ENSG00000258311, ENSG00000258881, ENSG00000260836, ENSG00000274874, ENSG00000286235, ENSG00000286268, ENTPD5, ENY2, EPHA1, EPHB3, EPN1,
EPOP, EPPK1, EPS15L1, ERBB2, ERBB3, ERCC2, EREG, ERG28, ERLEC1, ERP29, ERRFI1, ERVK3-1, ESD, ESF1, ESYT2, EVI2B, EWSR1, EXD3, EXOC3, EXOC7, EXOC8, EXOSC1, EZH1, EZR, F11R,
FADS3, FAM120C, FAM161A, FAM169A, FAM193A, FAM193B, FAM20C, FAM234A, FAM50A, FAM53B, FAM53C, FAM78A, FAM81A, FASTK, FASTKD5, FBH1, FBXL12, FBXL14, FBXL19, FBXL2, FBXL4, FBXL6, FBXO27, FBXO30, FDXACB1,
FGF1, FGF5, FGF9, FGFR4, FHIP2A, FHL1, FHOD1, FIZ1, FKBP1C, FKBP4, FLRT2, FLT4, FLVCR1, FLVCR2, FMC1, FMNL1, FMR1, FNBP1, FNDC4, FOSB, FOXK2, FOXL1, FPGT-TNNI3K, FRG1, FSBP,
FSCN1, FUNDC1, FZD2, FZD8, FZR1, G6PC3, GABARAP, GABRD, GABRQ, GAD2, GADD45A, GADD45GIP1, GALNT2, GALNT5, GALNTL6, GAPDH, GAS2L1, GASK1A, GATA3, GBP2, GCC1, GCH1, GCLC, GCNT3, GCNT4,
GCSAM, GDE1, GDF15, GDPD3, GET4, GFER, GGA1, GGH, GHR, GJB3, GJC2, GLA, GLRX5, GLUL, GMNN, GMPR, GNAL, GNAT1, GNB1L, GNE, GNL2, GNPDA1, GOLGA1, GOSR2, GPANK1,
GPATCH2, GPATCH3, GPBP1L1, GPC4, GPR107, GPR137, GPR174, GPR183, GPR20, GPR84, GPR87, GPSM1, GRHL3, GRK2, GRM1, GRPEL2, GRWD1, GSE1, GSPT2, GTF2E1, GTF2H2, GTPBP2, GUCA1B, GUK1, GUSB,
H1-0, H2AZ1, H3-3B, H4C3, H4C8, HAGH, HAMP, HAPLN3, HAS3, HAUS2, HAUS3, HCN3, HDAC2, HDDC2, HDIP1, HEATR3, HELZ2, HES2, HEYL, HID1, HIF1AN, HINT1, HINT3, HIP1R, HIPK4,
HIST1H3B, HLA-A, HLA-B, HLA-F, HMGB3, HMGCR, HMGXB3, HNRNPA0, HNRNPU, HNRNPUL1, HOXA10, HOXA7, HOXB7, HOXC11, HP1BP3, HPN, HPS4, HS6ST3, HSBP1, HSD17B10, HSD17B4, HSPA5, HSPB1, HYCC1, HYPK,
IAH1, IDE, IER5L, IFI30, IFITM1, IFITM2, IFITM3, IFNAR2, IFNGR2, IGF2BP1, IGF2BP2, IGSF1, IKZF5, IL17RD, IL27RA, IL2RB, IL6, IL7R, ILK, IMP3, IMPDH2, INAVA, ING1, ING3, INHBA,
INHBE, INO80C, INPP5K, INSM2, INTS15, IPPK, IQANK1, IQUB, IRAK1, IRF1, IRF4, IRF6, IRF7, ISCU, IST1, ISY1, ISYNA1, ITGA3, ITPKC, IWS1, JCAD, JDP2, JMJD1C, JMJD8, JPT1,
JUN, JUNB, KATNBL1, KCNC4, KCND3, KCNH3, KCNH6, KCNJ14, KCNJ5, KCNK3, KCNK5, KCNMB3, KCNN1, KCTD10, KCTD13, KCTD5, KCTD7, KDELR2, KDM6B, KIAA0040, KIAA1217, KIFC3, KLB, KLC4, KLF11,
KLF13, KLF16, KLF6, KLHL21, KLHL22, KLHL28, KLHL29, KLHL36, KLK10, KMT2E, KMT5C, KPNA2, KPNA6, KREMEN2, KRI1, KRR1, KRT19, KRT7, KRT80, KRTAP4-1, KRTAP4-4, KRTCAP2, KRTCAP3, KSR1, KY,
KYAT1, KYNU, L1CAM, LAMB3, LAMP1, LAMTOR1, LAMTOR2, LAMTOR5, LARGE2, LAS1L, LCMT1, LCN2, LDB1, LDOC1, LENG9, LEO1, LEPROTL1, LFNG, LGI4, LGMN, LIF, LIMA1, LIMS1, LIN28B, LINS1,
LIPE, LITAF, LLGL1, LLGL2, LMBR1L, LMF1, LNX2, LOC112694756, LONP2, LRFN3, LRFN4, LRP5, LRRC20, LRRC57, LRRC8A, LRRC8C, LRRC8E, LRRN1, LRWD1, LSM12, LSM14A, LSR, LUC7L2, LY6G5B, LY6K,
LY75, LYAR, LYPLAL1, LYRM7, LYSMD1, LZTS2, LZTS3, M6PR, MAB21L1, MACROD2, MAD2L1BP, MAF1, MAGEA11, MAGEB1, MAIP1, MAN1B1, MAN2C1, MANF, MAP1LC3B, MAP2K3, MAP3K13, MAPK13, MAPKAPK3, MARCHF8, MAST2,
MAVS, MBD3, MBD5, MBIP, MBP, MBTPS1, MC1R, MCAM, MCCC1, MCOLN1, MCPH1, MCRS1, MEAK7, MECP2, MED15, MED19, MED21, MED28, MED4, MED6, MED7, MEGF8, MELTF, METRN, METTL16,
METTL21A, METTL22, METTL2A, METTL6, MEX3C, MFAP3, MFSD12, MGAT1, MGRN1, MGST1, MIB1, MICAL1, MIEF2, MISP, MKLN1, MLEC, MMP24OS, MOB3A, MOGS, MORC3, MORF4L2, MOSMO, MOXD1, MPDU1, MPHOSPH9,
MPRIP, MRFAP1L2, MRGPRF, MRPL19, MRPL2, MRPL30, MRPL36, MRPL42, MRPL51, MRPL54, MRPS10, MRPS34, MRTO4, MS4A1, MSANTD4, MSN, MSX1, MT-ND1, MT-ND2, MT-ND6, MTA1, MTAP, MTARC1, MTG2, MTMR1,
MTMR14, MTX3, MUC16, MUC3A, MUC5B, MX1, MXD1, MXD4, MXRA8, MYADM, MYB, MYC, MYDGF, MYEOV, MYG1, MYH13, MYLK3, MYO15A, MYO1C, MYO1G, MYPOP, N4BP1, N4BP2, N4BP2L1, NAA10,
NAA30, NAA80, NABP2, NAP1L2, NARS1, NCBP2, NCKAP5L, NCLN, NCOA5, NCS1, NCSTN, NDEL1, NDN, NDUFA11, NDUFA2, NDUFAF3, NDUFAF4, NDUFB11, NDUFS2, NDUFS3, NDUFS6, NDUFV1, NECTIN1, NECTIN2, NEDD9,
NEK6, NEK8, NEU1, NEU4, NEURL1B, NFATC2IP, NFKBIA, NFS1, NFYA, NGDN, NGFR, NGRN, NHERF1, NIP7, NIPAL1, NIPSNAP3A, NKX1-2, NMB, NME6, NOC2L, NOCT, NOM1, NOPCHAP1, NOSIP, NOTCH1,
NPC1L1, NPDC1, NPHP3, NPW, NPY1R, NR5A2, NSFL1C, NSMCE3, NSMF, NSUN4, NTN1, NTSR1, NUCLEOLIN, NUDC, NUDCD1, NUDT19, NUDT9, NUS1, NXF1, NXT2, OAS1, OAS2, OAS3, OAZ1, OCLN,
ODAD3, ODAPH, OGFOD1, OGFOD2, OGFR, OLFM4, ONECUT3, OPA3, OPLAH, OR9Q1, OSGIN1, OTUB1, OTUD5, OVGP1, OVOL1, P2RX6, P2RY11, P2RY8, P3H1, P3H2, P4HB, PA2G4, PABIR1, PABPC3, PABPC4L,
PABPN1, PAFAH1B2, PAFAH1B3, PAK3, PAK6, PALD1, PAN2, PANK2, PANK4, PAPSS2, PAQR3, PAQR5, PARD6B, PARP1, PARP14, PATZ1, PAXBP1, PCBD1, PCBP2, PCBP4, PCDHB2, PCDHB8, PCGF3, PCNP, PCSK5,
PCYT1A, PDCD1LG2, PDCD2, PDCD2L, PDE4A, PDE4D, PDE8B, PDE9A, PDGFB, PDHA1, PDHB, PDLIM5, PDP1, PDP2, PDRG1, PDSS2, PEA15, PEBP1, PELO, PER2, PEX11G, PEX16, PEX5, PFDN1, PFKFB2,
PFKFB3, PFN2, PGGHG, PGPEP1, PHF10, PHF14, PHF21A, PHF23, PHF7, PHF8, PHLDA3, PHLPP1, PHOSPHO1, PI4K2A, PIAS1, PIAS2, PIGA, PIGC, PIGL, PIGQ, PIGS, PIGW, PIK3C2A, PIK3CD, PIK3R5,
PIM1, PIM2, PIP4P1, PIP5K1C, PISD, PITPNM1, PIWIL4, PKP3, PLA2G2D, PLCD3, PLCE1, PLCL2, PLD1, PLEKHA2, PLEKHA8, PLEKHG3, PLEKHG5, PLEKHG6, PLEKHH1, PLOD1, PLOD3, PLPP2, PLPP3, PLPPR2, PLSCR1,
PLXNB3, PMEPA1, PNKD, PNPLA5, POFUT2, POGK, POGLUT1, POLD2, POLD4, POLDIP3, POLM, POLR1D, POLR1G, POLR2A, POLR2E, POLR2J, POLR2J3, POM121, POP4, POTEF, POTEI, POU6F1, PPAN-P2RY11, PPARD, PPIA,
PPIC, PPM1A, PPM1G, PPP1R10, PPP1R12C, PPP1R13L, PPP1R15A, PPP1R15B, PPP1R16A, PPP1R37, PPP1R3D, PPP2CA, PPP2CB, PPP3R1, PPP4C, PRB3, PRCC, PRCP, PRDM10, PRDM11, PRDX1, PRKAB1, PRKAG1, PRKCD, PRKCH,
PRLHR, PRMT1, PRMT5, PROCR, PRODH, PROM2, PROSER2, PRPF18, PRPF38A, PRPS1, PRSS22, PRUNE1, PSMA2, PSMA3, PSMA7, PSMB10, PSMB2, PSMB5, PSMD10, PSMD6, PSMD9, PSMF1, PSPC1, PTCH1, PTCH2,
PTGES2, PTK7, PTPA, PTPN18, PTPN2, PTPN9, PTPRA, PTPRS, PTRH2, PUDP, PURG, PYM1, QRICH1, QSOX1, R3HDM4, RAB11A, RAB11FIP3, RAB11FIP5, RAB14, RAB17, RAB35, RAB36, RAB3B, RAB3D, RAB3IL1,
RAB3IP, RAB40C, RAB4A, RAB5B, RAB6D, RABGAP1, RABGAP1L, RABL3, RAC3, RAD9A, RANBP1, RANBP10, RARS2, RASAL3, RASEF, RASGRP4, RASL10B, RASSF3, RAVER1, RBAK, RBL2, RBM19, RBM23, RBM25, RBPJ,
RBPMS, RBSN, RBX1, RCC1, RCL1, RECQL4, REEP3, RELB, RELT, REST, RETREG2, REXO1, RFLNB, RFNG, RGL3, RHBDD1, RHOBTB2, RHOF, RHOT2, RICTOR, RIMOC1, RIN3, RIT1, RLIG1, RMDN3,
RNASEL, RND3, RNF11, RNF111, RNF121, RNF126, RNF149, RNF170, RNF187, RNF19B, RNF31, RNF34, RNF4, RNF40, RNF41, RNF6, RNF7, RNF8, RNH1, RNPEP, RNPS1, RPAP1, RPF2, RPL11, RPL22,
RPL23, RPL27A, RPL28, RPL32, RPL36, RPL39, RPL3L, RPL4, RPL7A, RPP14, RPP25, RPP30, RPP40, RPS11, RPS19, RPS20, RPS21, RPS27A, RPS27AP5, RPS29, RPS4X, RPS6KA4, RRBP1, RRP7A, RRP9,
RRS1, RSBN1L, RSKR, RSL1D1, RSPH9, RSRP1, RSU1, RTF1, RTF2, RTL8A, RTL8C, RTN4RL2, RUFY2, RUNDC1, RUNX1, RUNX3, RYK, RYR1, S100A11, S100A16, S100A6, S1PR3, SACK1A, SACK1F, SACK1H,
SAFB, SAMD10, SAMD4B, SAMD9L, SAR1B, SARDH, SAT2, SATB2, SBF1, SBK1, SBNO2, SCAF1, SCAMP2, SCAMP5, SCARB1, SCFD2, SCMH1, SCRN1, SDF4, SDHB, SEC13, SEC14L5, SEC24D, SEC62, SECTM1,
SELENOI, SEMA3A, SEMA4B, SEMA4G, SERF1A, SERF2, SERPINA7, SERPINB5, SERTAD1, SERTAD2, SETD3, SF3A1, SF3A2, SF3A3, SFMBT2, SFT2D3, SFXN3, SGPL1, SGSM3, SGTA, SH2D4A, SH3GLB2, SH3RF1, SHISA3, SHMT1,
SHROOM1, SIGLEC1, SIGMAR1, SIM2, SIPA1L3, SIRT2, SIRT3, SIRT7, SIX2, SLC10A4, SLC12A9, SLC16A13, SLC16A5, SLC25A13, SLC25A17, SLC25A20, SLC25A25, SLC25A32, SLC25A38, SLC25A39, SLC25A42, SLC25A46, SLC27A1, SLC29A3, SLC2A6,
SLC35A2, SLC35A3, SLC35E1, SLC35G1, SLC37A4, SLC39A10, SLC39A14, SLC39A7, SLC41A1, SLC44A4, SLC52A1, SLC52A2, SLC67A2, SLC6A16, SLC6A5, SLC9A3, SLCO2B1, SLCO4A1, SLFN11, SLFN5, SLX4, SMARCD3, SMARCE1, SMG6, SMG8,
SMIM26, SMIM3, SMIM7, SMIM8, SMN1, SMN2, SNAPC2, SNAPC4, SNPH, SNRNP70, SNRPB2, SNRPD3, SNU13, SNX18, SNX3, SNX9, SOBP, SOCS1, SOCS2, SOCS3, SOD1, SOWAHB, SOX13, SP6, SPACA9,
SPART, SPECC1, SPHK2, SPINDOC, SPINK2, SPOCD1, SPON2, SPP1, SPPL2A, SPRING1, SPRTN, SPSB1, SQSTM1, SREK1IP1, SRF, SRGAP2C, SRGN, SRI, SRP14, SRSF4, SSBP3, SSPN, SSR1, ST3GAL1, ST6GALNAC4,
STARD3, STAT6, STIM1, STIM2, STIMATE-MUSTN1, STK17A, STK25, STMN1, STMP1, STOM, STOML2, STPG2, STX2, STX5, STX7, SUB1, SUDS3, SUMO2, SUMO3, SUPT6H, SURF6, SYAP1, SYNE2, SYNGR1, SYNPO,
SYS1, SYT12, SYT7, SYVN1, SZRD1, TAB2, TACR2, TADA1, TAF1D, TAF2, TAF3, TAF7, TANC1, TANGO2, TANGO6, TAOK3, TAPBP, TAS1R3, TATDN2, TBC1D10B, TBC1D14, TBC1D16, TBC1D25, TBC1D5, TBC1D8,
TBCB, TBCCD1, TBKBP1, TBL3, TBX19, TBX3, TCEA2, TCF20, TCF7, TCFL5, TCTN1, TDG, TDRD9, TEAD3, TEDC2, TELO2, TENM4, TENT2, TENT5A, TEP1, TERF2, TERF2IP, TESK1, TEX261, TEX264,
TFAP2A, TFB2M, TFCP2, TFE3, TFEB, TFPI, TFPT, TGFB1, THAP4, THEMIS2, THOP1, THUMPD1, TIFA, TIGAR, TIMM10B, TIMM21, TIMM9, TIMP1, TINAGL1, TIPE1, TKT, TM6SF2, TM7SF2, TMBIM6, TMC4,
TMC5, TMCO4, TMED1, TMED4, TMED7, TMEM100, TMEM11, TMEM123, TMEM138, TMEM139, TMEM140, TMEM161A, TMEM165, TMEM168, TMEM183A, TMEM184A, TMEM185A, TMEM186, TMEM190, TMEM198, TMEM200B, TMEM201, TMEM203, TMEM205, TMEM216,
TMEM219, TMEM242, TMEM258, TMEM260, TMEM265, TMEM38B, TMEM39A, TMEM39B, TMEM41A, TMEM41B, TMEM63A, TMEM70, TMEM86B, TMEM9, TMEM94, TMEM9B, TMPPE, TMSB4X, TMUB2, TMX2, TNC, TNFAIP2, TNFAIP8, TNFRSF10A, TNFRSF12A,
TNFRSF18, TNFRSF21, TNIP2, TNK1, TNK2, TNNC2, TNRC6A, TOB1, TOMM40L, TOP6BL, TOR1AIP1, TOR4A, TP53I13, TP53I3, TP53RK, TP73, TPM2, TPM3, TPM4, TPPP, TPT1, TRAF6, TRAP1, TRAPPC4, TRIB3,
TRIM25, TRIM29, TRIM3, TRIM4, TRIOBP, TRMT10C, TRNP1, TRUB1, TRUB2, TSC2, TSEN2, TSEN54, TSFM, TSLIG2, TSLIG3B, TSPAN1, TSPAN12, TSPAN4, TTBK2, TTC21A, TTC7A, TTC7B, TTLL4, TTYH2, TUBA4B,
TUBB2A, TUBGCP6, TUT1, TWF1, TXLNG, TYW1, TYW1B, TYW2, TYW3, U2AF1, U2AF2, UAP1, UBA52, UBALD2, UBAP2, UBE2B, UBE2D2, UBE2E3, UBE2H, UBE2J2, UBE2Q2, UBE2W, UBN1, UBTF, UBXN2B,
UCK2, UFC1, UFD1, UFM1, UHRF2, ULBP2, UMPS, UNC13A, UNC13D, UNC5B, UNC93B1, UPK1A, UQCC1, UQCR10, URGCP-MRPS24, URM1, USB1, USP10, USP18, USP21, USP46, USP5, UTP4, VAMP2, VANGL1,
VBP1, VCF1, VCL, VGLL4, VOPP1, VPS25, VPS26C, VPS33A, VPS37C, VPS53, VPS72, VSIG10, VTA1, VWA7, WARS2, WDCP, WDR12, WDR20, WDR33, WDR37, WDR45, WDR53, WDR77, WDR81, WDR82,
WDR90, WIPF2, WRAP73, WSB2, YARS1, YIPF6, YTHDF3, ZBED4, ZBED5, ZBTB1, ZBTB22, ZBTB33, ZBTB35, ZBTB38, ZBTB40, ZBTB41, ZBTB47, ZBTB6, ZC3H10, ZC3H12A, ZC3HAV1, ZCCHC2, ZCRB1, ZDHHC13, ZDHHC21,
ZDHHC5, ZDHHC8, ZER1, ZFAND1, ZFP36, ZFP64, ZFTA, ZFTRAF1, ZGPAT, ZIC5, ZMAT3, ZMIZ2, ZMYND19, ZNF107, ZNF12, ZNF16, ZNF160, ZNF17, ZNF195, ZNF200, ZNF212, ZNF217, ZNF219, ZNF224, ZNF225,
ZNF23, ZNF254, ZNF263, ZNF286A, ZNF296, ZNF3, ZNF316, ZNF317, ZNF320, ZNF335, ZNF346, ZNF385A, ZNF397, ZNF417, ZNF423, ZNF426, ZNF429, ZNF431, ZNF432, ZNF440, ZNF460, ZNF468, ZNF480, ZNF490, ZNF516,
ZNF517, ZNF559, ZNF561, ZNF562, ZNF577, ZNF585B, ZNF587, ZNF587B, ZNF595, ZNF597, ZNF614, ZNF621, ZNF626, ZNF628, ZNF646, ZNF653, ZNF654, ZNF672, ZNF678, ZNF681, ZNF692, ZNF695, ZNF700, ZNF701, ZNF706,
ZNF707, ZNF708, ZNF711, ZNF713, ZNF717, ZNF722, ZNF728, ZNF738, ZNF746, ZNF747, ZNF75A, ZNF768, ZNF775, ZNF776, ZNF787, ZNF805, ZNF81, ZNF814, ZNF865, ZNHIT3, ZNHIT6, ZSCAN2, ZSCAN25, ZSWIM3, ZSWIM4,
ZSWIM8, ZXDB

Targets supported by PAR-CLIP, RNA-Seq (12):
LRRC58, OLFML2A, RASSF8, PERP, BAG3, OTUD4, PTGFRN, C1orf198, TPD52, TNFSF9, PRKAR2A, CLDN12

Targets supported by PAR-CLIP, qCLASH (8):
CDH3, H2BC8, KHNYN, RPS2, SLC39A4, TGM2, YY1, ZNF99

Targets supported by RNA-Seq (7):
- ABITRAM (actin binding transcription modulator)
- AMMECR1 (AMMECR nuclear protein 1)
- ARL5A (ARF like GTPase 5A)
- H4C11 (H4 clustered histone 11)
- OR2A1 (olfactory receptor family 2 subfamily A member 1)
- PLSCR3 (phospholipid scramblase 3)
- RNF167 (ring finger protein 167)

Targets supported by qCLASH (7):
TMEM107, RECQL5, SMS, PGAM1, SPTLC3, MT-ND5, SCARF2

microRNA: hsa-miR-107
